Organism: Homo sapiens
Source: miEAA, GO Annotations indirect mature

microRNAs (46):
hsa-miR-30d-3p hsa-miR-18a-3p hsa-miR-4719 hsa-miR-20b-5p hsa-miR-106a-5p hsa-miR-93-5p hsa-miR-9-5p hsa-miR-3659 hsa-miR-526b-3p hsa-miR-519d-3p hsa-miR-519a-3p hsa-miR-181c-5p hsa-miR-16-5p hsa-miR-130b-3p hsa-miR-519b-3p hsa-miR-181b-5p hsa-miR-103a-3p hsa-miR-21-5p hsa-miR-545-5p hsa-miR-4658 hsa-miR-27b-3p hsa-miR-181d-5p hsa-miR-17-5p hsa-miR-192-5p hsa-miR-186-5p
hsa-miR-375-3p hsa-miR-125a-5p hsa-miR-20a-5p hsa-miR-3609 hsa-miR-142-3p hsa-miR-4796-3p hsa-miR-4517 hsa-miR-574-5p hsa-miR-205-3p hsa-miR-148b-3p hsa-miR-373-3p hsa-miR-222-5p hsa-miR-30e-3p hsa-miR-519c-3p hsa-miR-301a-3p hsa-miR-106b-5p hsa-miR-138-2-3p hsa-miR-181a-5p hsa-miR-6790-5p hsa-miR-548ah-5p hsa-miR-30a-3p

microRNA set: centrosome-templated microtubule nucleation (GO:0090222)
